chromatin binding
Candida parapsilosis CDC317, Gene Ontology annotations

Binding to chromatin, the network of fibers of DNA, protein, and sometimes RNA, that make up the chromosomes of the eukaryotic nucleus during interphase.

Identifier: GO:0003682
Parent terms: is a binding
Child terms with annotated genes: chromatin DNA binding (3); nucleosome binding (2); euchromatin binding (1)
Aspect: molecular function
Evidence codes: IEA electronic annotation

Genes annotated directly: enables, IEA (9):
CDC54, CPAR2_500120, CPAR2_500570, CPAR2_600670, DNA2, POL1, RFC1, RFC2, SMX4

Further genes annotated to more specific terms (6):
- CPAR2_108750 (chromatin-remodeling ATPase)
- CPAR2_400480 (transcription factor TFIIIC subunit)
- CPAR2_803330 (transcription factor TFIIIC subunit)
- ISW2 (DNA translocase)
- NUP85 (Nup85p)
- TFC4 (transcription factor TFIIIC subunit)
